Disease: Glioblastoma
Species: Homo sapiens
Database: DisGeNET, all sources
UMLS: C0017636
Class: Neoplastic Process

Score 0.3 or more (81):
- EGFR (epidermal growth factor receptor)
- MTOR (mechanistic target of rapamycin kinase)
- H3-3A (H3.3 histone A)
- PTEN (phosphatase and tensin homolog)
- BMI1 (BMI1 proto-oncogene, polycomb ring finger)
- CHI3L1 (chitinase 3 like 1)
- CTSB (cathepsin B)
- EGF (epidermal growth factor)
- FN1 (fibronectin 1)
- HIF1A (hypoxia inducible factor 1 subunit alpha)
- IL1B (interleukin 1 beta)
- CXCL8 (C-X-C motif chemokine ligand 8)
- MDM4 (MDM4 regulator of p53)
- MET (MET proto-oncogene, receptor tyrosine kinase)
- MGMT (O-6-methylguanine-DNA methyltransferase)
- MMP2 (matrix metallopeptidase 2)
- MMP9 (matrix metallopeptidase 9)
- MYC (MYC proto-oncogene, bHLH transcription factor)
- NF1 (neurofibromin 1)
- NOTCH1 (notch receptor 1)
- PDGFRA (platelet derived growth factor receptor alpha)
- TP53 (tumor protein p53)
- VEGFA (vascular endothelial growth factor A)
- TNFSF10 (TNF superfamily member 10)
- PROM1 (prominin 1)
- IL2 (interleukin 2)
- NOTCH2 (notch receptor 2)
- GDNF (glial cell derived neurotrophic factor)
- H2AX (H2A.X variant histone)
- PRKN (parkin RBR E3 ubiquitin protein ligase)
- PTK2 (protein tyrosine kinase 2)
- TP53BP1 (tumor protein p53 binding protein 1)
- CDK6 (cyclin dependent kinase 6)
- CTSK (cathepsin K)
- WT1 (WT1 transcription factor)
- JAG1 (jagged canonical Notch ligand 1)
- APC (APC regulator of Wnt signaling pathway)
- TGM2 (transglutaminase 2)
- RECK (reversion inducing cysteine rich protein with kazal motifs)
- NDRG1 (N-myc downstream regulated 1)
- RUNX1 (RUNX family transcription factor 1)
- RUNX3 (RUNX family transcription factor 3)
- CD9 (CD9 molecule)
- DAXX (death domain associated protein)
- FAT1 (FAT atypical cadherin 1)
- PIM1 (Pim-1 proto-oncogene, serine/threonine kinase)
- PML (PML nuclear body scaffold)
- BRD2 (bromodomain containing 2)
- LZTR1 (leucine zipper like post translational regulator 1)
- H3C2 (H3 clustered histone 2)
- BHLHE40 (basic helix-loop-helix family member e40)
- HEY1 (hes related family bHLH transcription factor with YRPW motif 1)
- TES (testin LIM domain protein)
- GSTT1 (glutathione S-transferase theta 1)
- BRD4 (bromodomain containing 4)
- SUZ12 (SUZ12 polycomb repressive complex 2 subunit)
- POLK (DNA polymerase kappa)
- SRRT (serrate, RNA effector molecule)
- BCHE (butyrylcholinesterase)
- DUSP6 (dual specificity phosphatase 6)
- FOSL2 (FOS like 2, AP-1 transcription factor subunit)
- HES1 (hes family bHLH transcription factor 1)
- IFNA2 (interferon alpha 2)
- JAG2 (jagged canonical Notch ligand 2)
- NOTCH3 (notch receptor 3)
- LTBP4 (latent transforming growth factor beta binding protein 4)
- SEPTIN14 (septin 14)
- CCNH (cyclin H)
- CSTA (cystatin A)
- CSTB (cystatin B)
- CTNND2 (catenin delta 2)
- GRIK2 (glutamate ionotropic receptor kainate type subunit 2)
- PTGS2 (prostaglandin-endoperoxide synthase 2)
- NCOR1 (nuclear receptor corepressor 1)
- ZBTB7A (zinc finger and BTB domain containing 7A)
- LRRC59 (leucine rich repeat containing 59)
- TRMT11 (tRNA methyltransferase 11)
- TMEM135 (transmembrane protein 135)
- MACIR (macrophage immunometabolism regulator)
- DEUP1 (deuterosome assembly protein 1)
- SLC22A10 (solute carrier family 22 member 10 (gene/pseudogene))

Score 0.1 to 0.3 (183):
BAG3, ADGRL4, CPEB1, SERPING1, PTGS1, ATM, BRAF, FGFR1, IDH1, IL16, MYCN, PIK3CA, MSH2, RTEL1, NRAS, PIK3R1, PMS2, CCDC26, HRAS, POLE, FBXW7, DNMT3A, SSBP2, POLR3B, CDKN2B-AS1,
ACTB, PARP1, AKT1, AKT2, ALK, ANGPT1, AQP4, ARR3, ATRX, BAX, CCND1, BCL2, TSPO, CA9, CASP3, CASP8, CASR, CAV1, CD34, CD44, CDK4, CDKN1A, CDKN1B, CDKN2A, CDKN2B,
COL11A2, CREBBP, CRK, MAPK14, CSF2, CTNNB1, CXADR, E2F1, EPHA2, EPHB2, ERBB2, EZH2, F3, PTK2B, FGF2, FOXM1, GABPA, GFAP, GJA1, GLI1, MSH6, H3-3B, HGF, HSPA4, HSPB1,
HSP90AA1, HTC2, TNC, IDH2, IFNB1, IFNG, IGF1, IGFBP2, IL6, IL13, IL13RA2, ITGA5, KDR, KIT, LGALS1, LIG4, MCL1, MDM2, MKI67, MMP14, ABCC1, MSH3, MSI1, MT-CO2, NFE2L2,
SERPINE1, PDCD1, PDGFRB, ABCB1, PIK3CB, PIK3CD, PIK3CG, PKM, PLAU, POU5F1, PPARA, PRKAR1A, PRKCA, MAPK1, MAPK3, MAPK8, PTN, RAC1, ROS1, CCL2, CXCL12, SOX2, SPG7, SPP1, STAT1,
STAT3, ZEB1, TERT, TGFB1, TGFB2, TNF, VIM, WNT5A, CXCR4, AIMP2, HMGA2, TNFRSF10B, MBD2, GRAP2, ABCG2, GDF15, NR1I3, HDAC6, TRIM13, OLIG2, MYCNOS, YAP1, PRMT5, CIB1, AHSA1,
NES, TBC1D9, SLC16A8, RNF19A, POLDIP2, PDCD4, SETD2, CD274, HEATR3, RAVER2, SLC12A9, MIB1, RHBDF1, COL18A1, AZIN2, C11orf65, GADL1, MIR10B, MIR137, MIR145, MIR203A, MIR21, MIR221, MIR222, MIR34A,
POU5F1P3, POU5F1P4, CXADRP1, HOTAIR, RTEL1-TNFRSF6B, MIR4300HG, LOC110806263, H3P10

Score below 0.1, mostly text-mined (2913):
ANGPT2, ANXA2, APEX1, APOE, AXL, CCK, CD47, CDK1, CCN2, DMBT1, DNMT1, FOXO3, FLT1, HSPB2, IL1A, IL4, ITGAV, MLH1, PPARG, RAD51, RELA, S100A4, SLC2A1, STAT5B, AURKA,
THBS1, NRP1, HSPB3, KLF4, HDAC9, AKT3, TNFRSF12A, ACKR3, WNK1, NANOG, MALAT1, MTCO2P12, AHR, FAS, EPO, FOLH1, GSK3B, HMGB1, IFNA1, IFNA13, IGF1R, IDO1, MXI1, NFKB1, OSM,
PAX6, PCNA, PLK1, MAP2K7, PTPN11, PTPRZ1, SYT1, WEE1, BECN1, TACC3, LILRB1, RALBP1, ATF5, KLRK1, SIRT1, GLS2, TMED7, GORASP1, TICAM2, MIR210, XRCC6P5, TMED7-TICAM2, KLRC4-KLRK1, ADM, XIAP,
BRCA1, CASP9, CCNB1, CDK2, CEBPB, CRYAB, CSPG4, CTLA4, CTSL, DECR1, EDNRA, EGR1, ELAVL2, EPAS1, FOXO1, HMGA1, HSPA5, IFI27, CCN1, SMAD2, MIF, PRNP, PSMD9, SLC16A1, SMN1,
SMN2, SOX9, TAFAZZIN, TGFA, TIMP1, TIMP2, TLR4, TP73, TXN, VDAC1, NR1I2, SOCS3, ZNRD2, POSTN, CXCR6, DCTN6, KDM1A, SMUG1, MIR139, MIR7-1, MIR340, MIR146B, H3P23, ADARB1, ALDH1A3,
APP, FASLG, CDC42, CLIC1, CMA1, KLF6, CREB1, ATN1, EDN1, EPHA1, EPHA3, ESR2, FABP7, FGFR3, GHRH, GLS, GSN, GSTP1, HDAC1, HMOX1, HSPA1A, HSPA1B, IL10, ILK, JUN,
KRAS, LGALS3, SMAD3, MRC1, NOS2, NTRK1, PAEP, PECAM1, PLAUR, PLG, POLD1, PRKAA2, PRKDC, ROCK1, RRM2, SNAI2, SOAT1, SOD1, SRC, STAT5A, TACR1, TTK, TWIST1, TFPI2, SLC7A5,
RIPK1, ARHGEF7, SPHK1, SQSTM1, BCL2L11, CCNO, NUDT21, MCAT, MCTS1, GOLPH3, CD276, BCL2L12, SESN2, LINC01194, MIR148A, MIR182, MIR29A, MIR7-2, MIR7-3, MIR326, MIR338, MIR181D, ADRA1A, ADRA2B, ALB,
ALOX5, APRT, STS, ASAH1, ASL, BRS3, BSG, BUB1B, CALR, CDC20, CCR5, COX8A, ELK1, ERBB3, ERCC1, F2R, FOS, FOSB, GLI2, GPR42, HK2, HLA-A, HSF1, ICAM1, IDUA,
IGFBP3, IL4R, L1CAM, LAMC2, MAOB, MDK, MFAP1, MMP1, NF2, NT5E, NTSR1, NUP98, PDGFB, PFKFB3, PGR, PRKAA1, PRKAB1, PRKCI, PVR, RAF1, REST, RPS27, SAI1, CCL5, SLC12A2,
SNAI1, SOD2, SPARC, SREBF1, SSTR4, TAC1, TFRC, TIMP3, TOP1, TOP2A, UQCRFS1, VEGFC, ABCC3, IL18R1, SLC16A4, SLC16A3, LPAR2, CD163, ATG5, LRIG2, EBI3, TUBB3, MRPL28, PDPN, STAG2,
SUB1, GLIPR1, FSTL1, WWTR1, LRIG1, LAT, BBC3, HPGDS, NXT1, EEF2K, ADGRE2, NOX4, GDE1, TRPM7, NDRG2, LIN28A, WNT3A, MTDH, DNER, PRRT2, GSC, PDIK1L, MPEG1, MIR134, MIR143,
MIR146A, MIR155, MIR195, MIR296, MIR31, COMMD3-BMI1, H3P9, SERPINA3, ADARB2, AQP1, AR, ARRB1, ASCL1, ADGRB1, BCAT1, BDNF, KLF9, BUB1, DDR1, CALCR, CAPG, CD40, CD68, CD70, ADGRE5,
CD151, CEACAM5, CHEK1, CSF3, CX3CR1, DRD2, DUSP1, EMP2, EMP3, ESR1, EFEMP1, FCGR2B, FOXG1, FLT3LG, GLB1, GLUL, GRIA1, GRN, HMMR, HOXA9, IGF2, IL17A, CXCL10, JAK2, JUNB,
JUND, LDLR, LEP, LIMK1, MST1, MTAP, NBN, NCAM1, NUCLEOLIN, NEFL, NFKBIA, NTS, P4HB, PRDX1, PDK1, PTPA, PRKCB, PTBP1, RB1, RBL2, S100B, SATB1, SGK1, SH3GL2, SKP2,
SLC22A3, SMARCB1, SOS1, SP1, STAT6, ADAM17, TEP1, TNFAIP3, TNFRSF1A, TYMS, VTN, XIST, TFEB, TUSC3, USP9X, LGR5, CFLAR, KAT2B, LGI1, IKBKE, HDAC4, MELK, USP15, NAMPT, MERTK,
TRIM3, SPINT2, HPSE, DSTN, WIF1, CHEK2, MMRN1, NT5C2, PHLDB1, KCNH4, SLC7A11, NOP53, FOXP3, LEF1, PHF20, TRPV2, TLR9, RMDN3, TNFRSF19, NLRP2, PBK, AJAP1, METTL3, SPHK2, TIGAR,
SEMA6A, GAS5, LRRC4, TRPM8, SLC52A2, TET1, ARHGAP24, KCNH8, CD109, PWAR1, CAVIN1, MIR100, MIR141, MIR144, MIR149, MIR183, MIR223, MIR29B1, MIR485, MIR504, MNX1-AS1, MAGED4, LINC01672, A1BG, ADAM10,
AIF1, ANG, ANXA5, ANXA7, APAF1, BIRC3, BIRC5, RND3, ASS1, ATR, BCL2L2, BCL6, BMP4, BMP7, BNIP3, BTK, VPS51, CALM1, CALM2, CALM3, CCND2, CCND3, CCNE1, SEPTIN7, CDH11,
CNR1, COL3A1, CPOX, CSF1R, CTSD, CYP19A1, CYP27B1, DGKA, DCN, GADD45A, DDIT3, DOCK1, DRD5, DSC3, HBEGF, EIF4EBP1, MARK2, EMP1, EMX2, ENG, ERBB4, ESRRB, ETS1, FASN, FDPS,
FGFR2, VEGFD, FKBP4, FPR1, FUS, GAPDH, GBP1, GLI3, GRIA2, HLA-G, ID4, IGFBP7, IKBKB, IL2RA, ING1, INPPL1, ITGA6, IRS1, ITGA7, KPNA2, LIF, LOX, LRP1, MARCKS, MMP3,
MMP12, MSN, MTHFR, NEDD9, NFATC2, NPM1, SLC67A1, PAK1, PDGFA, PGF, PIN1, PODXL, MAPK9, PROX1, LGMN, KLK6, PTPRD, RNASE3, ROBO1, RPS6, S100A1, S100A9, S100A10, SKI, SLC2A3,
SOX4, ST13, STC1, TEAD1, TEK, TGFBI, TRAF2, TRPM2, TSC1, USP1, VCAM1, TRPV1, XRCC3, ZFP36, SEMA3B, KMT2D, YEATS4, TAM, FZD7, H3C1, H3C4, H3C3, H3C6, H3C11, H3C8,
H3C12, H3C10, SOCS1, EIF3B, TRADD, MBTPS1, APLN, H3C7, OSMR, BUB3, AURKB, AIMP1, NHERF1, COX5A, NTN1, AIM2, GGPS1, BCAR1, WTAP, KMT2B, ZEB2, MVP, ABCB6, SEMA3C, KHDRBS1,
IL24, FAM107A, PDCD10, OIP5, KDM6B, CIC, MPRIP, DICER1, SIRT3, PHF3, CBX7, CDK20, CORO1C, DKK3, SGSM3, PYCARD, IL22, ASCC1, EXOSC3, ANGPTL4, RNF138, MPC1, WWOX, ERRFI1, DLL4,
XAF1, ALKBH5, LINC00470, GOPC, MRTFA, CXCL16, NTN4, MARCKSL1, FTO, MUL1, WLS, MAGED4B, TRIM8, TCHP, BEX2, HAVCR2, ORAI1, ATP23, AGAP2, PRAP1, LRIG3, CBLL2, HOXA11-AS, ASPM, SLC9A9,
MACC1, MIR106A, MIR10A, MIR125A, MIR126, MIR142, MIR152, MIR154, MIR18A, MIR181C, MIR186, MIR197, MIR20A, MIR205, MIR219A1, MIR224, MIR299, MIR29B2, MIR17HG, MIR135B, MIR330, MIR370, MIR451A, MIR454, H3P40,
ABCA1, ABL1, ACACA, ASIC1, ACTC1, ACTG1, ACTG2, ACTN4, ADCYAP1R1, AEBP1, AGT, APLNR, AHSG, ALCAM, ALDH1A1, ALDH3A1, ALPI, ALPP, AMFR, AQP9, ARAF, AREG, ARG2, RHOA, ARSA,
ATP1B2, ATP7B, BCL2L1, BCL3, BMP2, BRCA2, BTC, CA12, CAPN2, CAST, CASP7, CAT, RUNX2, KRIT1, CD8A, CD86, CD36, ENTPD1, ENTPD5, CD63, CD74, CDH1, CDH2, CDH13, CDK5,
CDK7, CDK9, CDKN3, CDR1, CEBPD, CHD4, CKB, CLU, CLN3, CCR3, CNP, CNTF, CPE, CRP, CTAG1B, CYP17A1, DAPK1, DBI, DCC, DCT, DCX, DES, DHCR24, NQO1, DLD,
DNM2, DPYSL2, DTX1, DUSP2, DYRK1A, E2F3, E2F5, TYMP, ECT2, S1PR1, EDNRB, EFNB3, EIF4E, EIF5A, ELF4, EPHA4, EPS8, ERN1, ETS2, F10, FAAH, FAP, FGF13, FHIT, FHL2,
FKBP5, FLT4, FMOD, FRZB, FUT4, G6PC1, SLC37A4, XRCC6, GAB1, GAS1, GATA3, GATA4, GATA6, GFPT1, GLUD1, GMFB, GNRHR, GPI, CXCR3, GRP, PDIA3, GRPR, GSR, GTF2H1, HELLS,
HK1, HLA-C, HLA-DPB1, HLA-DRB1, HNRNPA2B1, HOXA@, HOXA10, HOXA11, HOXB2, HOXB3, HOXB7, HOXB8, HOXC6, HOXC10, HP, HPGD, HPR, PRMT1, HTR7, IAPP, MRPL58, ID1, ID2, IGFBP4, IGFBP5,
RBPJ, CXCR1, CXCR2, IRF3, ITGA2, ITGAM, ITGB4, ITIH4, KCNH2, KPNB1, LAG3, LBR, LCN2, LDHA, LEPR, LYN, SMAD4, MBP, MC4R, CD46, ME1, MEFV, MGP, MMP15, MMP16,
CD200, MPL, MSMB, NUDT1, MTTP, MTR, MYT1, NAP1L1, NEDD8, NELL1, NEO1, NEU1, NFATC1, NFIA, NGF, NNMT, NOS1, YBX1, PAX5, PDE1C, ENPP1, PFKM, PGK1, PHB1, SERPINA1,
PKD1, PLEK, PPIA, PPP1R1A, PRKD1, MAP2K1, MAP2K6, PROS1, PTCH1, PTPN2, PTPN12, NECTIN1, RAC3, RAP1B, PLAAT4, RASGRF1, KDM5A, RECQL, RET, RFC4, TRIM27, RFX1, SNORD15A, RPL36A, RPS6KA3,
RPS6KB1, RPS15A, RRAD, RSU1, S100A11, SAA1, TSPAN31, SAT1, CCL3, CCL4, CCL8, CCL11, CXCL11, SELP, SFRP4, SHC1, SIAH1, SLC3A2, SLC5A5, SLC9A1, SMARCA1, SNCA, FSCN1, SOX3, SOX11,
SPAST, SPINT1, SRPK1, STIM1, SULT1A1, SYP, TAPBP, CNTN2, HNF1A, TCF7, TRBV20OR9-2, CRIPTO, CRIPTO3, TDO2, PRDX2, TERF1, TF, TFAM, NR2F2, TFF3, TGFBR1, TGFBR2, TIMP4, TLR1, TLR3,
NR2E1, TM7SF2, CLDN5, TPM3, CRISP2, TRAF6, CCT3, TRIP6, TYR, SUMO1, UCN, UGCG, UMOD, VCP, VDR, EZR, VWF, WIPF1, XPO1, XRCC1, YY1, DAP3, ST8SIA4, ADAM12, FOSL1,
USP5, MIA, AXIN1, AXIN2, FZD6, RAD54L, GPR65, PIK3R3, PSMG1, NUMB, PEA15, TNFSF13, ADAM9, TNFRSF6B, TNFRSF11A, TNFRSF10C, TNFRSF10A, TRIM24, IQGAP1, HDAC3, CLDN1, INA, NEURL1, ARHGEF2, LRRFIP1,
NOLC1, MSC, ADGRG1, ASIC3, SLIT2, FHL5, ROCK2, NAPSA, TBPL1, CXCL14, PIEZO1, SCO2, DPP3, TRAP1, OPTN, G3BP1, CEBPZ, TENM1, PAK4, DLEU1, TUBA1B, IRF9, VAV3, VAT1, ATG7,
AGR2, PDLIM5, IGF2BP2, EBP, NFAT5, PLK4, PLK2, NEU3, PPP1R13L, FGL2, MALT1, STIP1, METAP2, SLC27A3, RIPK3, TENT4A, ADAMTS5, PTPRT, PTP4A3, ZHX1, KLF8, VSIG4, ACOT7, TUSC2, RAB3GAP1,
SCAP, SNW1, DKK1, PTGR1, MYT1L, PLEKHM2, PHLPP1, MACF1, PATZ1, CLEC5A, BACE1, NUP62, SH3BP4, ARHGEF26, CHTOP, NUPR1, FOXP1, POLL, NOB1, UHRF1, RMC1, ERVW-1, SMARCAL1, DELEC1, GAL,
RMDN1, ING4, DCTN4, NUSAP1, CRLF3, AMOTL2, DCDC2, SIRT6, INPP5K, SHC3, NANS, NLGN3, TET2, ELOVL2, MKS1, PID1, CEP55, NEIL3, IMP3, MEG3, POMGNT1, CHD7, SYBU, HIF1AN, VPS11,
DIABLO, SLC2A4RG, PDXP, SALL4, PREX1, ARHGAP21, CIP2A, NGB, BCAN, HHIP, NDRG4, FSD1, CAMKMT, L2HGDH, SPHKAP, CPEB4, PPP1R2C, PDCD1LG2, ACTL8, FSD1L, IMMP2L, TMPRSS13, MAGT1, MINDY4, RNF135,
SNORD35B, SPZ1, RIOX2, SNORD14B, SNORD14C, SNORD14D, SNORD14E, LMLN, PYGO2, MCM3AP-AS1, OLIG1, LRG1, THEM4, SPPL3, NMS, DCBLD2, SLCO6A1, PRIMA1, RMDN2, TET3, PRSS55, FOXK1, CTAG1A, PTF1A, SHPRH,
SBF2-AS1, MGR3, FREM2, ACTBL2, GSTK1, MIRLET7B, MIRLET7D, MIR122, MIR127, MIR132, MIR17, MIR190A, MIR191, MIR200C, MIR204, MIR23A, MIR27A, MIR29C, MIR30A, MIR30B, MIR34C, MIR96, MIR99A, PIM3, POTEKP,
MIR328, MIR331, MIR339, MIR196B, MIR376A1, MIR378A, MIR425, MIR20B, MIR431, MIR409, MIR503, MIR486-1, POTEM, UCA1, H3P38, MIR622, MIR663A, MIR744, MIR873, MIR940, AGAP2-AS1, TMC6, LOXL1-AS1, MIR1275, MIR3189,
HOTAIRM1, BCL2L2-PABPN1, MNS16A, NAT2, AAVS1, ABO, ACACB, ACAT1, ASIC2, ACP1, ACP3, ADA, ADAM8, ADAR, ADCYAP1, ADD3, GRK3, AGRP, AGXT, AKR1B1, AMELX, AMH, ANCR, ANXA1, APLP2,
APOA1, APOA4, APOB, AQP8, APOD, ARF1, ARF4, ARG1, RHOB, RHOC, ARHGAP1, BMAL1, ART1, ASPA, ATF1, ATF3, ATF4, ATP1A1, ATP1A3, ATP2A2, ATP5F1A, ALDH7A1, ATP5F1B, ATP7A, BAAT,
BACH1, BAD, BAG1, ADGRB3, BAK1, BCAT2, BCL2A1, OPN1SW, BCR, BDKRB1, BMP1, BMPR1B, BMX, BNIP3L, DST, BTF3, BTG1, C4BPA, C9, ZNHIT2, CA2, CACNA1F, CAD, CALCA, CAMK2A,
CAMK2B, CAMK2G, CANX, CAPN1, CAPNS1, CASP1, CASP2, CASP5, CAV2, CBL, SERPINH1, CBR1, CBS, CCNA2, CCNG2, CCT6A, CD1C, CD3D, CD8B, CD14, CD19, MS4A1, CD22, CD28, CD33,
CD38, CD40LG, CD58, CD69, CD79B, CDC25A, CDC25B, CDC25C, CDH5, CDK3, CDKN1C, CDKN2C, CDO1, CDS1, CDSN, CDX2, CEBPA, CFTR, CEACAM3, CEACAM7, CHAT, CHRM2, CHRM3, CHUK, CLCN3,
CLK2, TPP1, CLTC, CCR1, CCR6, LTB4R, COL4A1, COL4A3, COL16A1, COL17A1, COX5B, COX7A2, CP, CPB2, CLDN4, CPS1, CPT1A, CRH, CRKL, CRMP1, CRYZ, CS, CSE1L, CSF1, CSHL1,
CSNK1E, CSNK2A1, CSNK2A2, CST3, CTAA1, CTBP1, CTH, CTNNA1, CTNND1, CTSG, CTSS, CUX1, CYB561, CYBB, CYC1, CYLD, CYP1B1, CYP2A7, CYP2B6, CYP2E1, CYP4B1, CYP27A1, DAB1, DAG1, DBH,
DBN1, DBT, DCK, ACE, DDB2, DDX6, DMXL1, DFFB, DHPS, DIAPH1, DIO1, DIO2, DLG3, DLX2, SARDH, DYNC1I1, DPP4, SLC26A3, RCAN1, DUSP4, DVL2, DVL3, E2F2, E2F6, ECE1,
ECHS1, EDN3, EEF1B2P2, EEF2, EFNA2, EFNB1, EFNB2, EIF4G2, SERPINB1, ELAVL1, ELK4, ELN, ENDOG, ENO1, ENO2, ENPEP, EP300, EPHA7, EPHA8, ERCC2, EREG, ERG, ESD, ETFA, ETV2,
ETV4, EXTL3, F2, F2RL1, F9, FABP4, FABP5, FANCA, FAH, FBP1, FCGR2A, FCGRT, FDFT1, FDXR, FECH, FEN1, FER, FGF1, FGF5, FGF7, FGF9, FGFR4, FHL1, FOXD1, FOXC2,
FLNB, FLNC, FLT3, FOLR1, FTH1, FTL, GAST, FYN, FZD2, GABPB1, GABRA1, GALR1, GATA2, GCH1, GDF2, GGT7, GHRHR, GJA3, GCLC, GCLM, GLO1, GLUD2, GML, GNAS, GNB3,
GNRH1, GOLGA4, GOT1, GOT2, GPC1, GPD1, GPM6B, CCR10, GPR26, GRK5, MKNK2, GPS2, GPX3, GRIA4, GRM1, GRM2, GRM3, GSTM1, GTF2H4, GZMB, GZMM, CFH, HFE, HGFAC, NRG1,
MNX1, HLA-DQA1, HLA-DQB1, HLA-DRA, HLA-E, HLA-F, HMGB2, HMGB3, HMOX2, NR4A1, FOXA1, HNF4A, HNRNPA1, HNRNPC, HNRNPL, HNRNPU, HOXA1, HOXA13, HOXB@, HOXB1, HOXB4, HOXB5, HOXB6, HOXB9, HOXC9,
HOXC11, HOXD9, HOXD10, HPCAL1, HRG, PRMT2, HSPA8, HSPA9, HSP90AB1, HSPG2, NDST1, IARS1, IFN1@, IFNA17, IGFALS, IGFBP6, IGHA1, IGSF1, IL1RN, IL11, IL13RA1, IL15, IMPDH2, INPP5B, INSM1,
INSR, EIF3E, IRF1, IRF5, IRF7, ISG20, ITGA2B, ITGA3, ITGA4, ITGA9, ITGAE, ITGB1, ITGB3, ITGB5, ITGB8, ITK, ANOS1, KCNA5, KCNH1, KCNJ3, KCNMA1, KIF5B, KIF5C, KLRC3, KNG1,
KIF11, LAMA2, LAMA3, LAMA5, LAMC1, LAMP1, STMN1, LASP1, LCN1, LCP2, LGALS3BP, LGALS8, LGALS9, LIFR, LIMK2, LMNA, LMO2, LNPEP, LRP6, LSS, LTBR, TACSTD2, MXD1, SMAD1, SMAD7,
MAGEA1, MAGEA2, MAL, MAN2A1, MAOA, MAP1B, MAP2, MATK, MAX, MAZ, MCM6, MAP3K1, MEOX2, MGAT1, MGAT5, KITLG, CD99, CXCL9, MIP, MAP3K11, KMT2A, AFDN, MME, MMP7, MMP11,
MMP13, MMP19, MPG, MPO, MPP1, MPST, MSH4, MSR1, MST1R, MSX1, MT1A, MT1E, MT3, RNR2, MTRR, MUC4, MX2, MYB, MYBL2, MYBPH, MYD88, MYH2, MYO1C, NAB2, NCK1,
NDN, SEPTIN2, NEK2, NELL2, NEUROD2, NFIB, NFKB2, NGFR, NINJ1, NME1, NME2, NME3, NOP2, NOS3, NPY, CCN3, NOVA1, PNP, NPAS2, NPPA, NPTX2, ROR2, NUCB2, NR4A2, OCA2,
OCRL, OLR1, OPCML, OPRL1, OPRM1, OXTR, P2RX7, PCSK6, PAFAH1B1, PAM, CNTN3, REG3A, PAX3, PAX7, PDCL, PBX3, PCBP2, PCDH8, CDK18, PCYT1A, PDE4A, PDE4D, PDK3, PDK4, SERPINF1,
PFKFB2, PFKFB4, PFN1, PGAM1, SLC25A3, PI3, SERPINB6, SERPINE2, SERPINI1, PIK3C3, PIK3R2, PIP4K2A, PITX1, PKD2, PLA2G4A, PLCG1, PLD2, PLEC, PLOD2, PLP2, PLXNA2, PNOC, SEPTIN4, POLR2F, PON2,
POU1F1, POU2F1, PPIB, PPID, PPP1CA, PPP2R5E, PPT1, PRELP, SRGN, PRKCD, PRKCE, PRKCG, PRKCZ, MAPK11, MAP2K3, EIF2AK2, PRL, PRLR, PRODH, PROP1, PRPS1, RELN, PSAP, PSD, PSG2,
PSMB4, PSMB9, PSMC6, PSMD2, PSMD12, TAS2R38, PTGDS, PTGFRN, PTHLH, PTPN1, PTPN3, PTPN6, PTPN14, PTPRC, PTPRF, PTPRZ2, PVT1, PXN, RAB3A, RAB27B, RAC2, RAD51B, RAN, RANBP2, RAP1A,
RARA, RARG, RARRES1, RARRES2, RASA1, RBBP4, RBBP5, RBBP8, RBM3, RDX, REG1A, RELB, REN, UPF1, DPF2, REV3L, RGR, RPA1, RPL5, RPL8, RPL17, RPS3, RPS6KA1, RPS6KA2, RPS11,
RPS15, RPS20, RRAS, RRBP1, RTKN, SORT1, S100A6, S100A8, SALL2, SCNN1A, SCO1, SRL, CCL13, CCL18, CCL20, CCL21, CCL22, CXCL6, CX3CL1, SDCBP, SEL1L, SETMAR, SFRP1, SFRP2, SRSF1,
SRSF3, SCG5, SGTA, ITSN1, SH3GL3, SHH, SIAH2, ST6GAL1, ST8SIA1, SIM2, SIX3, SLAMF1, SLC1A1, SLC1A3, SLC1A5, SLC3A1, SLC4A1, SLC5A2, SLC6A8, SLC8A2, SLC7A4, SLC12A3, SLC12A4, SLC18A1, SLC20A1,
SLC22A5, SLN, SMARCA2, SMARCA4, SMO, SNAPC2, SNRPB, SNRPN, SOX1, SOX5, SP100, SPAG4, SPOCK1, SPTA1, SREBF2, ITPRID2, SST, ST2, ST14, STAT2, STK11, STX1A, ABCC8, SYK, TACC1,
TAP1, TAT, TBX2, TCF4, TCF3, TCN2, TCP1, TEAD4, TERF2, TFAP2A, TFDP1, TGFB3, THOP1, THY1, TK1, TLE1, TLR2, TSPAN8, TMPO, TMSB4X, TNFRSF1B, TNR, TPD52L2, TPI1, TPR,
TPT1, HSP90B1, TRAF1, TRH, TRIO, TRP-AGG2-6, TRPC6, TSC2, PHLDA2, TTC4, TUB, TNFSF4, TYK2, TYROBP, TYRP1, UBE2I, UBE2N, UGDH, UGP2, UNG, USP4, UROS, USF1, UTRN, KDM6A,
VCL, VEGFB, VGF, VIPR1, VRK1, VSNL1, WNT2, WNT6, WNT7B, WNT10B, XPC, YES1, YWHAG, YWHAZ, CNBP, ZNF22, ZBTB35, ZBTB16, ZNF217, ZYX, PRDM2, LAPTM5, BTG2, USP7, DEK,
KAT6A, CCDC6, AKAP1, DPF1, BAS, ESS2, SMC1A, TKTL1, H4C9, CDC7, FZD4, H4C1, H4C4, H4C6, H4C12, H4C11, H4C3, H4C8, H4C2, H4C5, H4C13, H4C14, MAD1L1, SPARCL1, NR0B2,
CUL3, CUL1, FOXN1, CDC42BPA, PARG, ITGA10, DGKZ, API5, CDC14B, DEGS1, DENR, KHSRP, CASK, PLPP1, PLPP3, STC2, DCHS1, TNKS, IRS2, EIF3A, VAMP8, ADAM19, RNMT, HRK, TNFSF14,
TNFSF12, ADAM23, CD164, RIPK2, FADD, DLK1, SUCLG1, GALR2, CDKL1, NRP2, GGH, CCN4, ALKBH1, ASAP2, PER3, SYNJ1, IER3, SYNJ2, VNN2, KYNU, BTRC, USP13, PLOD3, TRPA1, CH25H,
PKD2L1, CCRL2, UBA3, SPAG9, PRC1, SLC7A7, SYT7, DIRAS3, PKMYT1, SART1, USP10, USP8, FCGR2C, NMI, PDLIM1, AIFM1, CBFA2T2, EXO1, DGKI, HACD1, DLGAP1, IL32, NOG, MAPKAPK2, STK17A,
PIWIL1, GPR37L1, GPR55, SOCS6, NREP, TGM5, ADIPOQ, SLC22A8, RECQL4, FADS2, NCR2, NCR1, QKI, MAP4K4, EIF2AK3, PICK1, EIF4E2, CABP1, ADAMTS4, ADAMTS1, TMEM59, POLR1C, TP53I3, NCOR2, KLK4,
MICAL2, EIF5B, PHF14, ESPL1, ST18, ULK2, SEMA3E, DOCK4, PCLAF, EIF4A3, DLGAP5, MTSS1, RB1CC1, SPATA2, ARHGEF11, TRIM14, GAB2, CEP350, SNAP91, UBAP2L, ARNT2, KIF14, USP3, NR1D2, HNRNPDL,
PTBP3, HDAC5, PDCD6IP, PDCD6, FRAT1, CHAF1A, PARP3, ABCC5, DNM1L, PTPRU, ACTR3, PPIF, ARL4C, PDIA6, TRIM28, ATP6AP2, RNF41, TSHZ1, CALCRL, MPZL2, MSLN, SPRY3, SPRY1, SPRY2, ABCC4,
RAMP3, TFG, SEMA3A, TUBB4A, DLC1, MYL9, RACK1, PIAS3, TUBGCP3, RBM14, C1D, MCRS1, LRRN2, HAX1, GPNMB, FST, ZBTB18, EIF3M, HOXB13, CAP1, CREB3, SEMA6B, KAT5, HYOU1, RNASEH2A,
ANP32B, PROCR, ARFGEF2, ARFGEF1, DPYSL4, CCT7, CCT2, SORBS1, MXD4, TXNIP, RASL10A, RAD51AP1, IGF2BP3, CELF2, CTCF, CD226, TNFSF13B, CCT8, OGA, TCFL5, MAP3K2, CHL1, TRAF3IP2, ZMYND11, SEPTIN9,
GJB6, TUBGCP2, CYP46A1, SMR3B, MRPS30, PPARGC1A, MMP24, BRD8, PAPOLA, RAB40B, COPS6, SLC38A3, TLK2, KDELR2, ADRM1, UBE2C, DEPP1, TRIOBP, CD160, KIF3A, ZWINT, PSIP1, TREH, RASSF1, PTENP1,
FZD10, POLG2, RNF139, PARK7, PDAP1, CBX3, CHSY1, CILK1, ZHX2, CD93, ATF6, SIRT2, CCT5, TPX2, KDM2A, DAAM1, CNOT1, WDTC1, SMG1, SWAP70, ARHGAP26, MAST2, SSPOP, DIP2A, LARP4B,
ATG4B, JMJD6, SULF1, PLCB1, CAMTA1, ATMIN, SYNM, SYNE1, DOCK9, HAUS5, PSD3, PPP1R13B, PUM2, TNS2, SIRT5, RYBP, TARDBP, HARS2, ANGPTL2, TRAM1, SEC61G, TNFRSF13B, SRRM2, SEC14L2, MAPK8IP2,
ATP6V0A2, WBP2, LPAR3, RIGI, DAPK2, LY96, PPP1R15A, SMPX, RAB38, CADM1, BCL2L13, KIF4A, RASGRP3, HECTD1, PRKD2, MPC2, MYRIP, SYF2, RWDD3, ADGRA2, ULK3, SNED1, CHD5, DNM3, RAI14,
ZBTB20, PHF19, NOC2L, DGCR5, HSPB8, GNL3, INTS6, SNORD48, RANBP6, HBP1, PABPC1, NOX1, B3GAT1, EIF2AK1, AGO2, SIGLEC9, VPS4A, IL17B, SERP1, HPLH1, RND1, ADAMDEC1, RBMS3, BHLHE22, ANGPTL3,
RPS6KA6, UBE2S, RABGEF1, NKIRAS2, CDH19, TRBV9, TRIB2, HIPK2, CTNNA3, ICOS, HILPDA, CERS2, PSAT1, TAX1BP3, G0S2, IL20, ASAP1, F11R, STMN3, PI15, NDUFA13, ADIPOR1, JPT1, EGFL7, HERC5,
MZB1, GOLM1, SLC15A3, KCNK9, SLC25A37, ERVH-4, CHST15, ANGPT4, CSAD, LCMT1, NCKIPSD, HDAC7, TRMT6, RASD1, STYXL1, CYB5R2, NLK, ACSL5, ERAP1, STK26, MAP3K20, GALNT7, LRP1B, S1PR5, DUOX1,
GSAP, TREM2, TERF2IP, RIN2, ATAD2B, KRT20, CCHCR1, EGLN1, DDX56, OTUD4, IL17RD, TRIM44, PPP1R12C, TRIT1, AHI1, DYM, FOCAD, ULK4, TESC, TUG1, EPN3, FEZF2, IFT57, ANO1, AGGF1,
HEATR1, MTPAP, APPL2, STEAP3, ADI1, ZNF654, DRAM1, SLC39A9, LAPTM4B, HJURP, PI4K2A, TMEM176A, ASIC4, CDCA7L, ZCCHC8, BTBD2, NSUN5, WDR11, HHAT, AP5M1, TDP1, RIOK2, ACSS2, KMT2E, CMAS,
LANCL2, RCC2, SULF2, PDGFC, LRRC8A, GKN1, PARD3, PRMT8, BCCIP, EIF5A2, POLE4, MUC13, SAR1A, RETN, RAD18, DPYSL5, BDH2, PNO1, DHX33, PMEPA1, CHPT1, AKR1B10, SLC17A7, AVEN, RAB25,
CD248, PLXDC1, SLURP1, ZMIZ1, MCOLN1, GFOD3P, VANGL2, AICDA, SCYL1, BIRC6, GPR158, SRGAP1, PCDH10, TSHZ3, STIM2, ANKRD36B, MARK4, SUGP1, POLD4, C6orf47, PTBP2, PLEKHB1, DLGAP3, IL22RA1, IL21,
RXFP1, LGR6, TGIF2, SAV1, NIF3L1, RINT1, MIIP, RNF123, ELMO2, TNN, ERVK-6, NPAS3, SAMSN1, TNMD, TINAGL1, IFIH1, KIF9, PJA1, ROBO3, TENT4B, ARHGEF28, SOX17, NFKBIZ, MMP25, TNS3,
CREB3L2, FNDC3B, GINS3, NIBAN2, NT5DC2, MRPL41, RTN4R, GATM, WNK2, DUSP26, GGCT, AHNAK, ATG9A, SLC25A23, CARD14, CHAC1, TRIM48, MAPKAP1, MMP28, FA2H, BRCC3, BHLHE41, NOX5, ULBP3, TCTN1,
ADIPOR2, RNASEH2B, GALNT14, DYNC2H1, VTCN1, RTL10, CENPU, RIOX1, ZFHX4, CARF, SLTM, NHEJ1, LINC00115, BAALC, DHDDS, NAA25, PANK2, ORAI2, TRIM45, ULBP1, DNAJC5, TTYH3, ZNF436, HM13, SLC38A1,
VOPP1, NECTIN4, KAZALD1, DEFB126, DIAPH3, MAP1LC3B, NUAK2, VANGL1, SPRY4, MED25, EMC6, MXD3, DOHH, SOX7, FERMT3, CRISPLD2, TLCD3B, RIOK1, ITCH, USP26, KLF16, CCDC8, B3GNT5, KBTBD7, EVA1A,
KAT8, PPP1R1B, USP48, MAF1, RHBDD1, ZDHHC18, HSDL2, ING5, PHF6, BRMS1L, AKT1S1, MAP3K21, PHYHIPL, HOPX, MAK16, MAP1LC3A, ADGRE3, GLIS2, KDM2B, LNX1, CNDP1, PCGF1, FOXD2-AS1, PHF5A, RSPO3,
AJUBA, SNHG7, H2BC12, ALG2, NKD1, NKD2, RHPN2, DOCK7, GFM1, DUOXA1, PLXNA4, SLFN11, NLRP12, NEK9, SCGB3A1, SLC38A5, MARCHF9, NAPRT, IGSF8, FOXP2, CYTOR, MTFR2, SLC46A1, CMTM1, LINC00313,
TRIM9, NLRP3, TIRAP, MIR155HG, CYGB, ELFN2, C1QTNF1, TSGA13, TRMT61A, CTHRC1, BATF2, MRGPRX3, MRGPRX4, ANTXR2, H4C16, ALKBH2, LGMNP1, NAA30, CMTM3, MSI2, CPT1C, PLK5, UHMK1, CIMAP3, TMEM18,
FBLN7, NEU4, RBM45, IL31RA, EGFLAM, GPR151, TAAR1, TMEM71, UPRT, GATA5, CTCFL, ROMO1, VTI1A, PIWIL4, CMTM4, CMTM2, IL34, APCDD1, DIRAS1, SIK1, PPP1R1C, CREBRF, ABCA13, AMOT, FBXO16,
MIR124-1HG, SLC7A13, PRUNE2, SLFN5, CITED4, OXER1, RNF168, ZNF596, XAGE3, ANO6, TXLNA, CRTC2, APOBEC3A, PDE12, TIGIT, CMYA5, FOLH1B, SKA1, HEPACAM, KDM1B, GPRC6A, SLC35F1, SEMA3D, RICTOR, EBF3,
RALGAPA1, CACNA1G-AS1, ZDHHC23, IGFBP7-AS1, MCOLN2, GK5, ANKS4B, NCR3, MRGPRX1, H19, LINC01579, LOC283731, NEK8, CXCL17, EMC10, MIR7-3HG, LINC00663, MIF-AS1, STPG4, TUSC7, HOXA-AS2, SNHG15, TUSC1, TRIM59, CELIAC2,
ZAR1, SNAI3, HSR, STING1, TSPAN33, RSPO2, ZFP57, H3P44, SOX2-OT, ANKDD1A, NUP43, FOXD4L4, ASPG, LINC01116, LHFPL3, LINC-PINT, CEP85L, C12orf75, TIPE3, C1QTNF8, BCAR4, LINC01446, SOHLH1, ERVFRD-1, MIRLET7C,
MIRLET7E, MIRLET7G, MIR125B2, MIR128-1, MIR129-1, MIR129-2, MIR130A, MIR130B, MIR140, MIR150, MIR15B, MIR181A2, MIR184, MIR185, MIR193A, MIR198, MIR199A1, MIR199A2, MIR19A, MIR200B, MIR206, MIR211, MIR212, MIR214, MIR215,
MIR217, MIR218-2, MIR22, MIR25, MIR301A, MIR30C1, MIR30C2, MIR30E, MIR320A, MIR93, TNFSF12-TNFSF13, CCL3L3, EIF2AK4, MIAT, AQP7P3, VN1R17P, GPR166P, MIR302B, MIR302D, MIR323A, MIR342, MIR346, MIR369, MIR373, ERVK-7,
MIR375, MIR379, MIR381, MIR422A, MIR423, CLEC18B, MIR429, MIR448, MIR449A, H4C15, MIR363, MIR433, MIR490, MIR491, MIR432, MIR495, MIR193B, MIR520A, MIR520B, MIR518B, MIR524, MIR519D, MIR517C, MIR500A, MIR505,
MIR506, HAS2-AS1, ERVK-8, MIR455, LEF1-AS1, CRNDE, WIPF3, LINC02604, RASSF10, NORAD, LINC00273, SNHG20, MIR542, HNRNPA1P10, SNORD76, MIR559, MIR562, MIR564, MIR574, MIR577, MIR579, MIR582, MIR589, MIR590, MIR595,
MIR598, MIR603, MIR605, MIR610, MIR613, MIR627, MIR630, MIR641, MIR648, MIR92B, MIR652, MIR656, SNORD118, D2HGDH, POTEF, NBAT1, CCR2, SNHG9, LUZP6, MIR758, MIR671, MIMT1, MIR300, MIR876, MIR877,
MIR374B, MIR708, MIR885, MIR543, MIR297, C20orf181, KIR2DS2, CD24, MIR1224, TRAP, MIR1225, MFT2, MIR513C, MIR1468, MIR1288, MIR1287, MIR1246, MIR1270, MIR1238, MIR1179, MIR1908, MIR4284, MIR3666, MIR3908, GAPLINC,
LOC100505909, LINC00645, TRG-AS1, LINC01132, ADAMTS9-AS2, RPL17-C18orf32, ERVK-10, ERVK-9, ERVK-21, MIR4516, MIR4484, MIR4758, MIR4443, ERVK-20, MIR4429, PCAT1, HIF1A-AS1, ERVK-18, ERVK-25, ERVK-24, HOXB-AS1, LINC-ROR, APOBEC3A_B, COMETT, SAMMSON,
HMMR-AS1, UBE2R2-AS1, MIR6798, SIK1B, TPTEP2-CSNK1E, PERCC1, CERNA3, ERVK-19, FOXD1-AS1, RN7SL263P, H3P30, H3P42, H3P5
